Organism: Homo sapiens
Source: Gene Ontology annotations
Aspect: cellular component
Evidence codes: IEA electronic annotation

Genes annotated directly (1):
- CFL1 (cofilin 1): located in, IEA

GO term: cofilin-actin rod
A cellular structure consisting of parallel, hexagonally arranged actin tubules, comprising filamentous actin and disulfide cross-linked cofilin multimers.
Identifier: GO:0090732
Parent terms: is a actin rod
